ZNF518B (zinc finger protein 518B)
Homo sapiens, ChEA3 tissue library, colon

Content: genes co-expressed with the factor in samples of this tissue

Co-expressed genes (300):
VWDE, ITPRID2, UBR5, ARHGAP29, ERI1, MYH15, TUBB8P1, DCBLD2, PLCXD2, RTTN, KRR1P1, VTI1A, HTR7, RBM12B, OR51B2, OR51B5, CIBAR1, RPE65, PHLDB2, CLDN20, AACSP1, ALOX12P2, UCHL5, EHBP1, HMGA2,
OR51B3P, GPATCH2L, OR51B4, ODAD2, RBM15, SEC23IP, SLC36A4, VPS13B, SACS, TAS2R3, RNF169, PAXBP1, POLQ, ZC2HC1A, CNOT4, ACACA, TBC1D19, USP46, OR51A10P, OR51B8P, OR51AB1P, PDP1, NECTIN3, DNAH14, USP34,
DST, PHF20L1, OR51J1, TRMT11, MTAP, ATG12, PPP3CA, TTLL7, OR51K1P, INVS, GCNT1P1, OR51I1, RPS6KC1, GULP1, LRBA, VPS13A, SREK1, NHLRC2, KRR1, RP11-30L15.4, AIMP1P2, HELZ, TAS2R63P, ZNF721, TAS2R18P,
KITLG, OR52D1, ARID2, ANKRD36C, TCERG1, RP11-777B9.1, TUT4, USP45, TBCK, RP11-746P2.3, TAS2R46, AP004290.1, ANKRD36, SMG1P1, TAS2R50, ZBTB20, TTC14, ABCC2, QSER1, OR51B6, RP11-5N19.3, OR51I2, BBS10, MTX3, FAT1,
AC104389.31, ZNF292, CNTNAP3B, MBTD1, TAS2R31, GREB1L, DDX60L, GPATCH2, ARHGAP18, CEP295, AC159540.14, MAGI1, CCNYL2, AP000866.1, OR51M1, ANKRD26, RNF141, TNKS, CCDC18, OR51Q1, GLIPR1L1, ERVFRD-3, NFAT5, AC012513.4, AC069063.2,
KNOP1P2, MDN1, TAS2R30, MYSM1, RP11-343C2.10, IL1RAPL1, AC002543.2, NAF1, EREG, MFSD1P1, WDR11, SLC26A7, MED13L, ZNF407, RP11-144O23.8, RP11-673D15.8, TAF2, ZKSCAN8, MARK3P1, HIF1AN, TAS2R20, TACR3, RPL7AP23, RP11-451F14.1, PSMD10P1,
OR7A19P, TRA2B, COL4A4, SMG1P3, PHIP, ATAD2B, AC003989.4, RP11-767L7.1, RNF217, CRYZP1, BLID, PSD3, ACVR2B, AC013410.1, RP11-1264N5.1, SHTN1, CC2D2A, RP11-451F20.1, RPL17P17, ANKRD17, SYT1, CACUL1, CCDC66, ZGRF1, RP11-320P11.1,
TMEM161B, CSPP1, HSPD1P11, OR13H1, RANBP17, MTND4P32, RMDN1, RP11-420K10.1, OR4F3, RP11-797J4.1, G2E3, TBC1D5, KCTD4, B3GALT2, GOLGA8K, DOCK3, AC005042.2, MORF4L1P4, OR13K1P, TMEM67, POLI, KNTC1, RBM26, ZNF652P1, PTPN4,
AKAP12, TRHR, WNT16, PTBP2, AC005477.1, MTR, SLC4A7, RP11-93M12.1, NDUFA8P1, TICRR, RP11-25J3.2, RPTOR, RP11-115C21.4, DDX18P1, TATDN1P1, M1AP, KRT8P4, GTF2H2C, VMP1, BTF3L4P4, SLC25A14P1, GPR22, CYP19A1, TAS2R6P, ERRFI1,
RP11-506H20.2, WRN, ST3GAL6, C1GALT1P1, DHX36, GTSF1, RAC1P7, SLC27A6, ZDBF2, AC009310.1, MPP7, RGS17, ETF1P2, AHI1, EDRF1, CAMK2D, CTD-2540L5.9, MGA, CUTC, TIAL1, RP11-95I19.2, SIX4, KPNA1, CLOCK, ALMS1,
ZP3RP, CACNA1B, TTN, RP11-384B12.3, CLHC1, OR2D3, TAS2R4, NKTR, TAS2R43, OMG, BRWD1, TIAM1, RPL23P4, PHF3, POLHP1, MON2, STXBP4, ANKRD36B, ZBTB21, ZNF507, MTF2, SDR42E1P3, CIP2A, SHPRH, AP004289.2,
DDX3P3, NEPNP, RP11-443F16.1, MRE11, STAU2, RP11-268G12.2, ASB14, RBM17P2, ARL14EPL, NBEA, ZNF654, PHC3, ZFHX4, PRPF40A, SLC35F3, ARB2A, CLDND1, DNMBP, KCNMB2, MEGF11, ZNF112, KATNAL1, SLF2, TAS2R19, RP5-916O11.3
